Gene set: ryr3
Organism: Homo sapiens
Source: Harmonizome dataset GeneRIF Biological Term Annotations
Set type: biological term
Association: gene-biological term associations from literature-supported statements describing functions of genes
Measurement: association by literature curation
ryanodine receptor 3. The protein encoded by this gene is a ryanodine receptor, which functions to release calcium from intracellular storage for use in many cellular processes. For example, the encoded protein is involved in skeletal muscle contraction by releasing calcium from the sarcoplasmic reticulum followed by depolarization of T-tubules. Two transcript variants encoding different isoforms have been found for this gene. [provided by RefSeq, Sep 2011] (NCBI Entrez Gene Database, 6263)

Genes (7):
CACNA1C FKBP1A ITPR3 MIR367 RYR1 RYR2 RYR3
